# r1 part of vestibular nucleus Y

Organism: Mus musculus (genes given as human orthologs)
Source: Harmonizome dataset Allen Brain Atlas Adult Mouse Brain Tissue Gene Expression Profiles
Set type: tissue
Association: gene-tissue associations by differential expression of gene across tissues
Measurement: gene expression by in situ hybridization

High expression (1132):
ASXL1, LRFN4, JMJD6, TSEN15, S100A8, WAC, LRRC1, PRMT9, CWF19L2, AP5Z1, PIDD1, ATP6V1G3, BCL2L15, ID3, BACE1, ZNF217, LRIF1, NECTIN4, CAMKMT, ZFAND1, CFAP263, CROT, LRRC8A, INKA1, FBN2,
ZNF274, LRIG2, AMOTL2, MYOM2, CDKN2AIP, HELQ, CRB2, ZNF212, NAALAD2, POLR1E, PABPN1L, CYP4A11, TMEM256, NHLRC2, CD2AP, LRP2BP, APOE, COG7, CPM, LTBP3, WDTC1, TAS2R40, LOC101928991, SDF2, WDFY2,
ATXN7, TRIM14, NDUFAF4, HMGXB4, PLA2G12A, EFS, TAL2, TRABD, LPO, SUGT1, MYDGF, MAGEA10, HSD17B12, MED4, ARMH1, NAALADL2, ADGRA3, MOK, ITPR2, TSLIG3B, KAZALD1, BLNK, RFTN2, SNORC, MGMT,
PTAFR, TPT1, CST8, TBC1D9, WDR59, ATP5MG, COX10, CAPRIN1, TMEM98, RYR1, ASAH2, ALS2CL, AIFM1, POU4F2, TRPM7, CCND3, ELOVL7, NOL12, RRN3, CUL5, CSAD, ERLIN2, KRT73, LRRC10B, IBA57,
GPR39, SLC35E3, C6orf47, SCUBE2, SLC25A31, PPP1R1B, SKA2, SNX14, SORBS3, NCAPD2, SYPL1, HBP1, ORAI3, ETNK2, F5, HNRNPH2, C9orf50, PDIA6, SLC60A2, FBXW8, EIF2AK1, CCDC25, KRT34, ZDHHC3, BRS3,
DUSP12, TSPAN3, FAM227B, DBI, MRPS6, TIFA, CAD, PRPS2, OTX2, SLC22A8, NMUR1, SOCS4, UFM1, RPP14, DGLUCY, GM2A, COL4A6, SIAH2, CTNNA1, ELMO3, SLC31A1, TPP2, MIF4GD, RBM14, MBNL2,
NAT9, TXN, HIGD1B, DOK7, B3GNT3, HIBCH, ST8SIA1, PRXL2A, NUP37, PKLR, GTF2B, CHGB, PTPRC, TRAF3IP3, ZC3H12C, NID2, TULP1, TTR, TCHP, ZSWIM8, ZFTRAF1, PTTG1, GIMAP1-GIMAP5, SERINC3, SSTR5,
HADHA, SMYD4, TMEM26, TMEM255B, STOML2, CYP2C8, FREM1, KL, EPAS1, FBXO24, S100A1, RINT1, CCDC121, PDE6H, MUCL3, PKD2, SLC24A5, MKKS, DELE1, ZKSCAN5, ZBTB21, HCCS, GP1BA, FRAT2, CLEC12B,
MROH7, DMC1, C5AR1, MRPL37, NUAK2, NDUFA1, CEP192, MTA3, CHCHD10, SLC4A5, ZBBX, ERBB3, NEK4, FZD9, PRSS38, LAMTOR4, TAX1BP1, NDUFB3, SKIC2, EIF2A, RANBP10, DUSP13B, PRR15, LTBP4, BZW2,
TMEM106B, CSNK1D, CCR7, TPP1, HEMK1, SERF2, WNK1, SLC4A2, SPG11, CCR3, CCSER2, SLAIN2, DNAJA4, CFH, FAAP20, F13A1, ODAD3, IGFBP7, IFT88, IL6ST, AK8, ECH1, TRIM71, ITGB1BP2, MFRP,
SPARC, COL8A2, PRKAG1, ZNF12, KIAA1614, XAF1, C3orf38, PEBP1, KCNJ10, MGAT3, DENR, ZFP69, SOS1, MYO6, DDX56, NDUFB6, PCF11, ODAD4, ABCC4, CCDC177, TSC1, TMEM151B, TMEM94, LOXL2, ANKIB1,
BSG, SYNE2, RBAK, RBM8A, STEAP1, NEDD1, KRTDAP, GBGT1, SLC19A1, C1orf116, UQCR11, ACKR4, MIPOL1, TCF23, FKBP9, NOM1, THSD7A, DNAJB14, SDR9C7, BCO1, RCBTB1, SMPDL3A, TGFBRAP1, S100A3, BCL2L11,
PABIR1, GPR34, HEXIM1, EAF1, GAS6, RGCC, KRT5, THG1L, SASH1, TK1, PCDHGB5, PRDX4, KCNE2, CEP57L1, ZNF764, ELOVL5, KERA, FUNDC1, PLEKHM2, TBCB, ITGB2, DRC3, CFAP53, ATG16L2, CPED1,
TMEM207, CYB5R1, TIMM8A, SLC25A33, IDH3G, CTNNAL1, THOP1, DAD1, FBLN7, PRPF6, LETM1, C14orf39, CXCR3, ZNF691, VCAM1, PREB, MRPS18A, CA14, NCBP1, RPS10, CST9L, PPP1R14B, MARVELD3, CCNO, CLIC3,
C9orf78, ATOX1, SMCR8, KLHL26, GPR119, CCDC146, TBC1D1, CTR9, CARD9, UBXN10, DTNBP1, MOB1B, GNPDA1, H2AJ, OGDHL, SLC30A9, SYNE4, F2RL3, STXBP3, FADS2, ACSS2, ADAM32, KIAA1191, LAPTM4A, GSTO1,
TXLNA, H2BC4, LSMEM1, MOXD1, EMX2, ZNF585A, ATP1A4, SPAG8, COQ9, CCT3, TAS2R39, FN1, CFAP65, KLHL9, CNDP2, GEMIN7, NRXN1, PROSER1, GFER, LOXL4, CD37, RIBC1, KLHDC8B, GPX4, CNOT2,
TMEM205, PCOLCE2, ANKS1A, SLC25A20, PPIB, SIAE, RHOBTB1, RNF20, PRR32, FADS3, ITGB3BP, UBE2C, ADGRF3, TCAP, RDH5, CDC42BPG, FAM171A2, VARS2, GREB1L, BAX, PHACTR3, TMBIM1, PTGDR2, TSPEAR, CPEB2,
SMIM8, VIPAS39, ATF1, ATP5PO, ORC2, C6orf120, TLR7, HFE, SYPL2, RPL7A, TUBE1, RALGAPA1, CDH3, NOP10, C3orf70, TCAIM, FBN1, GEN1, SNRNP25, CP, ACAA2, GLP2R, IQGAP3, FAF1, P2RY1,
LRRC59, CFAP69, VPS50, HNRNPA2B1, MYO10, GAS2, RRAGB, DCLRE1A, IL12RB2, R3HCC1L, GJA3, GJA8, RSL1D1, COQ6, XPO4, GCKR, BPHL, CIMIP5, TMEM127, RBM47, SETD7, SOD3, NAAA, CCDC157, CFD,
PDS5B, CBLC, NFAT5, TMEM238, TMEM232, TNXB, CATSPER2, PRDX1, PI4K2A, IQCE, ACBD5, NDUFS1, CKLF, ESAM, RABGEF1, ABHD2, WLS, SCUBE3, ALDH2, FAU, TNFRSF13B, CST3, LONP2, CORO2A, TNS2,
ELK4, PLSCR3, CDCA5, LOC100130301, RARRES2, FCHSD2, NPB, ANKAR, MCOLN3, VEGFD, NEU4, COMMD7, DNAAF19, FAP, SVEP1, LIAT1, WDSUB1, IRS2, YAP1, CDT1, CHD1, CD151, ATP5MF, FOXR2, RILP,
ACER2, TAAR2, FANCM, DPY19L4, DOCK7, CD28, C18orf54, PROCR, ZNF780A, AQP1, COX6B2, SUCNR1, CCDC122, VEGFA, PTGER1, ZMYM1, PCSK7, APOBEC2, ADGRA2, AGTR2, NDUFS6, BRICD5, ADAM2, LCP1, MED21,
ZCWPW2, SLC12A2, CLDN2, ROPN1L, YAE1, PTPMT1, PDGFB, SEMA3B, CUL3, NIPAL1, ZCCHC4, ZZZ3, PIGZ, CBX4, FSCN2, HCFC1R1, ZNF266, ZNF688, GNB5, IQSEC1, ACACB, GOLPH3, REEP4, SYT3, ZNF208,
LRRC14, GGA2, FASN, ATP5MC1, PABPC1L, KIRREL1, TMEM135, ABHD8, TOMM40L, NDST2, GBF1, INTS2, PLCH2, ANXA5, IL17D, EIF4G1, GSC, EVC2, FERMT3, CFAP96, MED23, PDHA1, CITED2, MSC, SAP130,
DCLK1, TAF3, PAPOLB, CTSC, TAS2R42, SERPINB1, NPAT, BCL7B, F9, MICAL3, ARHGEF6, HTR2C, UBE2R2, MEP1B, TP53BP2, CDYL, HTR2B, CFAP206, RBM46, PI4K2B, LRRC58, SOWAHB, MRPL4, PM20D1, ZMAT1,
TYW5, TRPV4, FBXO40, SRPRA, C1QTNF5, PROX2, UGT2A3, ACOX1, PKN3, RNASET2, SPR, TLR5, FBXO36, NXN, RASSF9, RAB10, EDARADD, MYL6, CDH17, NDUFC1, CISD3, AP5S1, TOP2B, ZC4H2, RBP1,
NOP14, RNFT1, STRA6, PDCD10, ZNF558, ARHGEF19, INMT, TMEM169, GP2, PARP12, APOL2, CD68, NIBAN2, SHBG, PGK1, ID4, ITFG1, ZFP36L1, SPAST, HSPD1, RNF133, TMEM150B, DPYSL3, GOT1, DCST1,
PCGF3, BOD1L1, ALDH7A1, NFYA, WDR86, LAMA3, ATP6V1G1, ULK1, ZNF471, PPP2R1B, TRPM5, DHRS7, ATP1B3, NDUFA10, TMEM72, FCAMR, RAB38, MRPL16, RLN3, MYH3, VAMP8, ZNF454, SIRT2, PDIA4, SLC25A13,
CTDSPL, CHP2, FAM234A, HADHB, RP2, GGACT, HOXA5, PEAR1, RTTN, CCDC85A, ARMC2, CKAP2, LRP5, EEF1AKMT2, PIH1D1, SPTA1, LPP, CDHR1, SEPHS2, CMC1, TM4SF1, CCDC126, TP53I13, ETHE1, HSD3B2,
RASA4, NDUFA5, MRPL34, TMC5, SYTL2, PRELP, NIT1, SUCLG2, ECI2, GGH, ATAD2, TAF1C, MIER3, MRPL20, SULF1, GPR68, USP35, UBE2D2, DDA1, TADA2A, CCR4, MRPS2, AOAH, LYPLA1, NDUFAF7,
ZNF444, ZNF770, CA7, MLLT1, WNT11, HMG20B, ZNF521, IL2RA, TTC23, HDLBP, THOC1, ACAT1, NDUFA3, COX6A1, SLITRK5, MPP4, SPA17, TRIM47, CMTM7, ZNF175, RNASE6, KIF2B, PTGFR, ENPP2, TPRA1,
SYTL1, CCR5, SLC46A1, SH3D19, KRT15, FERD3L, RANBP6, ENDOV, PLCD4, MISP, RAB3IL1, VWA3A, NAT2, MEDAG, TMEM242, ST3GAL6, CASQ1, EHD4, ANGPTL2, LAG3, PNKP, CHCHD7, DDT, LARP4, RPF1,
PRXL2C, SH2B1, MYOF, R3HDML, TMC7, HAUS3, FAM120A, CSTF1, ACYP2, DHX38, KRT26, BOLA3, ACSM3, MTOR, POMGNT1, PTGDS, ZNF646, SPATC1L, PAQR4, ARL14, ESRP2, TPCN1, MYO7A, DCUN1D1, ABTB2,
TBXA2R, ZNF597, TERF2IP, CCDC159, CHCT1, IGFN1, ADIPOR1, HAS1, STAP1, CHCHD2, SELENOP, JKAMP, NAGPA, ITIH5, SNAP23, TSTD1, TEFM, LTV1, CASS4, OCSTAMP, SLC40A1, DDIT4, FAM13C, PARVA, ATP1A2,
LPAR4, ACVRL1, CLMB, AP4B1, BCAT1, NQO2, EFCAB14, NUP42, TDRP, CFAP141, ARID1A, METTL16, CITED1, ZFP62, CRYAB, CAB39L, IFT172, VAMP7, TRAF2, DTX1, PDHX, LDLRAP1, ENPEP, GPR18, CFAP74,
NINJ1, EIF1AD, GPR150, MYO1A, KIF5B, FAIM, MYO1D, APH1B, MECR, TRNAU1AP, CD164, TMEM107, PLEKHH1, CCR1, TMEM267, EPCIP, GPR143, AGBL4, WDR35, ZUP1, CEP290, TTC16, DNAH12, AHCYL1, NCR1,
TRADD, SCRN3, RFC2, SOS2, PHACTR2, ZSWIM4, NR1I3, ADAP2, EIF2AK2, ASTE1, SARM1, C2CD3, YIF1B, OTUD4, SLC25A17, BRF2, CFAP107, C11orf97, PCDHB11, BAZ2B, MRGPRX1, PTH, MRPS11, PPM1H, SCYL1,
TP53INP2, ACKR5, KCNK15, TEX55, KCNK6, CABLES2, ZNF32, EGFL8, MPI, POU2AF3, FGD4, ABCA5, EPC1, UFD1, BTBD9, C5orf52, EGFL6, MRPL47, CABP7, ATN1, LDAF1, STEAP4, LONP1, ODAD1, TEN1,
DAZ2, FNDC8, PRELID2, ARMC6, CLDND1, FBXL9P, HDAC1, POM121L2, NUDT13, PSAT1, TRIM56, TCF15, CFAP126, BAZ2A, PRRX1, ZKSCAN8, B9D1, RAD23A, ACE, ZDHHC9, PPM1J, ARMC7, SLC35G1, DIO1, OR4C45,
ACTR6, IKBIP, FAM111A, TSSK1B, SGO1, PBXIP1, ASPRV1, CFAP54, SLC39A12, HARBI1, PABPC1, ADAMTS4, APP, CERK, GRID2, LVRN, LIPF, DNAH14, CNOT11, RNF34, CCDC13, SOSTDC1, SNRNP48, KCTD8, SYNC,
CALHM4, TTC21B, SAXO6, SLC20A1, EPN3, CGRRF1, STK24, RASAL3, RSPH3, AMN1, SGMS2, EZR, ATP6AP2, EMC7, IDE, AMBN, CXCL12, CCT8L2, OCLN, POLM, EXOC2, HEXA, SUN3, PYROXD1, DRC4,
STRIP2, SLC9D1, SH2D4A, CD81, UTP6, C3orf62, MYOC, KCNQ1, OR1M1, MIMS1, NGDN, GHSR, SPIRE2, LGALS1, ALKBH2, RAB3A, ARAP1, FBXL15, GALE, KRT27, CPEB1, RABAC1, SLC25A30, LMAN2, FHAD1,
DNAJC19, PLD1, SOX17, LCORL, MYADML2, RIPK1, ZBTB26, DDX60, PLA2G7, ESRRG, TRAK1, IZUMO1, CNPY1, RPS6KA1, LAMTOR2, CNTFR, TBC1D22B, EHBP1, CREB1, GALC, PARP2, ABCC10, FBLN5, CSRNP1, PNN,
DMRTC2, ERBIN, FBXW10, SPATA2L, COX4I1, NHERF2, RABGAP1L, CLTB, NME7, EIF3G, DDX19B, PLEKHG3, ITGA2, NKAPL, TIRAP, COL8A1, DENND2B, PPP1R3G, ATP12A, FAM180A, CYGB, PTBP3, TDP2, CDH19, PNPLA7,
BRF1, SLC17A4, TNFSF12, CTRB2, ABCF1, OTUD6B, PTGIR, PLAU, DQX1, VEGFC, ING3, PIK3R6, DPF3, SFXN5, CYSLTR1, CANX, TSSK3, ZNF322, APPL2, TSPO2, PCDHB2, CCDC154, PTCD3, SPATA18, AIG1,
SAXO4, SSTR3, SAMD10, LRWD1, TREML1, GPR151, ATP6V0A4

Low expression (469):
KCNQ5 KAT8 NSD3 ADAM17 EBI3 TRHDE GATA5 SEMA3C CPNE8 SP4 OCIAD2 CHAC1 PTPN1 RPL30 EEF1B2 PDYN SLC25A35 SNAP29 BMP3 HYAL1 PITX3 AARSD1 ZBTB7A CD300C CLCC1
MFSD2A CPB2 SOX6 YIPF5 FXYD7 AMT RBM12B PRPH2 TMPRSS7 RXRG THAP2 SLC35A1 NME3 RCVRN FLRT1 DNAJC21 COPZ1 BORCS5 IGSF6 LAS1L UBE2K RRAS2 GSTO2 TRIM39 IGF1
UBQLN2 SCN3B GTF2A2 FOXA1 CCND1 CISH TRIM27 TMEM229A ZNF790 ZAP70 PODNL1 SLC5A7 FLRT3 BPIFB4 PMS1 COL25A1 AKR1B10 BRINP3 USP12 CIC TPM3 HSPA13 SLC12A7 SNRPD2 SFRP4
OBP2B RNF183 EXOSC2 EMC3 PIGY GPR4 MYO3B GFPT2 BTBD3 CNTNAP3 MMD2 DDB2 FBXL16 PPP1R15B KEL CHD1L ERCC8 KCNA5 CD180 CD163 THUMPD1 POLD1 USP19 EPS8L2 LRRC19
LIX1 ATG10 PRDM1 SLTM CNNM1 OSBPL11 ZSWIM9 SESTD1 PRRC2B UTP18 WDR74 RAB11FIP3 APOA1 ADAM12 TNFSF13 GALNT18 HAUS2 PCSK1 TBX3 TSPAN10 NAV2 RTL5 PREX1 GRM7 ESPL1
HPCAL4 RPAP3 RFX1 TOLLIP SH3RF1 PTX3 PDE4B BCL11A NXPH2 BRIP1 SGIP1 CBLN2 CNGA4 NANP GUCY1B1 PRKAG2 QPCT ITGA11 RPL3L FKBP5 KIFC2 NEURL4 TWF2 ERC2 SH3YL1
COMMD10 ZW10 BARX2 PKN2 FERMT2 HTR1A ZDHHC2 TMEM9 MED7 EIF4ENIF1 SPRED3 GNG2 CTXN2 FOSL1 SAG CXCL2 LRRC57 MBD3L1 PSAPL1 LOXL3 KRT17 MED31 PTPN6 COPZ2 LDB1
GSX1 VOPP1 IPO9 SRD5A1 ALKBH4 TENT2 ZFP36 MED1 AHCTF1 EIF4EBP1 IGFBP3 RNF151 SPCS2 DCAF7 CDK20 CCAR1 CCDC116 KANK1 UTS2B AWAT2 SLC1A2 CHRM4 PXMP4 GCH1 NPEPL1
CEBPE SPMAP2 ZNF512B SMCO1 PLEKHM1 DSC2 SPATA31G1 ART1 FBXL5 DDR2 TESK1 CDRT4 ABCB11 MACO1 TAF1 PLEKHN1 PRKG2 TMEM183A BDNF PELI1 GATAD2B PPP1R14C PCDHA9 NUP58 ZHX1
PRKAR2B TLR9 POU3F4 ADAM19 MASP2 RSPO2 ZNF25 RXFP3 TMLHE LSM10 PSMA1 CDH4 HPDL TFAP2D FAM117B FAM53A PJA2 CWH43 ZNF706 TRAK2 DIS3L2 PLEKHM3 OR51I2 NPY SOX12
CELSR3 AVL9 SYNGR2 IL1RAPL1 HCFC2 GALNT14 GORASP2 CLSPN OR51F2 OR6N1 C12orf56 ZNF711 TGFB1 PCDHGA11 RGL1 DUSP10 MRTFB FERRY3 HTT DOC2A HNRNPDL ANKRD52 PIK3C2G SRSF3 POGLUT2
NIN GSTA3 KLK5 PCDHA5 KDM6B MVP TBC1D8 LY6H FABP4 ZBTB16 CA11 PRR12 IFT56 SREBF2 NPC1L1 MED19 SMAD5 SCN4A SETD2 ARID1B PSME3IP1 SPIDR PI4KA RIMS2 SLC9A5
AATF C9orf85 SEMA4D BRCA2 CSF3R R3HDM1 CPA4 MCFD2 CLDN8 UNCX RPS6KA6 ASCL1 SAMSN1 SPAG5 STC1 ILKAP SYNPR C19orf44 GALR2 TMEM138 CNOT3 PRSS50 UBE2G2 PHC3 PDLIM7
SS18L2 MDFI TAFA3 RBM7 FANCL PITPNM3 NOL4L EFCC1 SUSD2 MDK BCL3 LRRC25 DENND1A IL17B TMEFF2 CLINT1 VPS11 PTP4A3 LZTR1 TMEM201 KCTD21 CWC15 DOP1A OPN1LW BMP2
KHSRP PSMB8 NPHP1 CALML5 DES PTPRZ1 PAXX GAS7 FZD2 PCDHA2 TRERF1 RASAL1 GPR17 MTMR6 GJB3 ADCY6 STK11IP SNX31 ETFBKMT RYBP AGAP2 PLXDC2 ZNF239 LGALS12 TEX38
CHMP6 PLEKHA3 ASNSD1 CACNA1E MCUR1 SDK1 CHRNA5 XRN1 GFRA3 RABEPK OTULINL ANKRD39 LENG1 ACAD10 CD3D TCF20 ABCB4 DCX EPB41L4B PLCZ1 ALOX12 TSSC4 SLC16A10 SIM1 C21orf91
CD5L KDM5B PCDHA11 KRT23 LRRC10 CRYL1 SLC27A5 TRA2B GMIP PHRF1 NDUFB10 MIOX SPRN SHPRH PNRC1 BAK1 SELENOO SELP N4BP1 THNSL2 RNF121 LHFPL4 XRCC3 HEPHL1 GNAO1
MMP16 FOXK2 DGKB CD19 CNTROB PPP1R7 JCAD CHSY1 AHSG SPNS2 ESS2 LIN9 ADGRB3 ZDHHC17 SEMA3D PCCA MANSC1 GASK1B DHX33 CHRM1 YKT6 ING2 ANKRD27 GABPA GTF3C1
IPO13 CDC25C RNF214 GRB2 C10orf90 ADH5 EPN2 CBX7 ZNF593 PCDHA4 PCBP4 NTF3 GALNT2 ARPC3 CARTPT MDP1 ST6GAL2 ZFYVE27 BET1
